GO term: protein import into peroxisome matrix, docking
Species: Aspergillus nidulans FGSC A4
Database: Gene Ontology annotations
Description: The process in which a complex formed of a peroxisome targeting sequence (PTS) receptor bound to a PTS-bearing protein docks with translocation machinery in the peroxisomal membrane.
Identifier: GO:0016560
Synonyms: peroxisome matrix protein import, docking; protein docking during peroxisome matrix protein import; protein docking during protein import into peroxisome matrix; protein docking during protein transport into peroxisome matrix; protein transport into peroxisome matrix, docking
Parent terms: is a intracellular protein localization; part of protein import into peroxisome matrix
Aspect: biological process
Evidence codes: IBA biological aspect of ancestor; IEA electronic annotation; ISO sequence orthology

Genes annotated directly (6):
- pex20 (protein pex20): involved in, IBA
- ANIA_10215 (uncharacterized protein): involved in, IBA
- ANIA_06258 (peroxisomal membrane protein PEX14): involved in, IBA; IEA
- pex7 (protein pexG): involved in, IEA
- pex14 (putative peroxisomal membrane anchor protein (Pex14)): involved in, IBA; IEA | acts upstream of or within, ISO PMID:16978390
- pex13 (peroxin PEX13): involved in, IBA; IEA | acts upstream of or within, ISO PMID:16978390
